Accelerated atherosclerosis
Homo sapiens, Human Phenotype Ontology gene annotations

Atherosclerosis which occurs in a person with certain risk factors (e.g., SLE, diabetes, smoking, hypertension, hypercholesterolaemia, family history of early heart disease) at an earlier age than would occur in another person without those risk factors.

Identifier: HP:0004943
Parent terms: is a Atherosclerosis

Genes with this phenotype in their diseases (8):
- ABCA1 (ATP binding cassette subfamily A member 1): Tangier disease (ORPHA:31150, frequent)
- ABCC6 (ATP binding cassette subfamily C member 6): autosomal recessive inherited pseudoxanthoma elasticum (OMIM:264800)
- APOE (apolipoprotein E): Dysbetalipoproteinemia (ORPHA:412, occasional)
- CELA2A (chymotrypsin like elastase 2A): abdominal obesity-metabolic syndrome 4 (OMIM:618620)
- CYP7A1 (cytochrome P450 family 7 subfamily A member 1): Hypercholesterolemia due to cholesterol 7alpha-hydroxylase deficiency (ORPHA:209902, frequent)
- LMNA (lamin A/C): Autosomal semi-dominant severe lipodystrophic laminopathy (ORPHA:280365, frequent)
- XYLT1 (xylosyltransferase 1): autosomal recessive inherited pseudoxanthoma elasticum (OMIM:264800)
- XYLT2 (xylosyltransferase 2): autosomal recessive inherited pseudoxanthoma elasticum (OMIM:264800)
